Organism: Rattus norvegicus
Source: Gene Ontology annotations
Aspect: biological process
Evidence codes: IBA biological aspect of ancestor; IEA electronic annotation; ISO sequence orthology; ISS sequence or structural similarity

Genes annotated directly (8):
- Noc4l (nucleolar complex associated 4 homolog): involved in, ISS; IEA; ISO
- Nol8 (nucleolar protein 8): involved in, IBA; ISO
- Nop14 (NOP14 nucleolar protein): involved in, IEA; ISO
- Nop53 (NOP53 ribosome biogenesis factor): involved in, IEA; ISO
- Rrp7a (ribosomal RNA processing 7 homolog A): involved in, IEA; ISO
- Rrs1 (regulator of ribosome synthesis 1): involved in, ISS; ISO
- Utp25 (UTP25 small subunit processome component): involved in, ISS; IEA; ISO
- Wrn (WRN RecQ like helicase): acts upstream of or within, ISO

Genes annotated directly: involved in, ISO (6):
- Rpf2 (ribosome production factor 2 homolog)
- Heatr1 (HEAT repeat containing 1)
- Utp14a (UTP14A small subunit processome component)
- Ran (RAN, member RAS oncogene family)
- Pinx1 (PIN2/TERF1 interacting, telomerase inhibitor 1)
- Cdkn2a (cyclin-dependent kinase inhibitor 2A)

GO term: protein localization to nucleolus
A process in which a protein is transported to, or maintained in, a location within a nucleolus.
Identifier: GO:1902570
Synonyms: protein localisation in nucleolus; protein localisation to nucleolus; protein localization in nucleolus
Parent terms: is a protein localization to nucleus
